Trichinellosis
Homo sapiens, DisGeNET, all sources

UMLS: C0040896
Class: Disease or Syndrome

Score 0.1 to 0.3 (1):
SLC17A8

Score below 0.1, mostly text-mined (13):
HSPA4, BCHE, DNASE2, IL4, CXCL8, MMP9, PON1, TLR2, TLR4, CPQ, SDS, MYDGF, IL25
